decreased rate of DNA replication during vegetative growth
Schizosaccharomyces pombe, PomBase single-locus phenotype annotations

A cellular process phenotype observed in the vegetative growth phase of the life cycle in which the rate, or speed, of DNA replication is decreased.

Identifier: FYPO:0001982
Synonyms: reduced rate of DNA replication during vegetative growth
Parent terms: is a abnormal mitotic DNA replication; is a decreased rate of DNA replication

Genes whose perturbation gives this phenotype (7):
- cdc1 (DNA-directed DNA polymerase delta subunit Cdc1): cdc1delta (deletion, Flow cytometry data) PMID:8887553
- cdc23 (MCM-associated protein Mcm10): cdc23-M36 (amino_acid_mutation, Not assayed or wild type, Substance quantification) PMID:6943408
- cdc27 (DNA polymerase delta subunit Cdc27): cdc27-delta37-372 (partial_amino_acid_deletion, Not assayed or wild type, Flow cytometry data) PMID:8887553
- cds1 (replication checkpoint kinase cds1): cds1delta (deletion, Flow cytometry data) PMID:18093330
- cdt2 (WD repeat protein Cdt2): cdt2-M1 (partial_amino_acid_deletion, gel electrophoresis) PMID:12871901
- mcm4 (MCM DNA helicase complex subunit Mcm4): cdc21-M68 (unknown, Not assayed or wild type, Substance quantification) PMID:6943408
- rad3 (ATR checkpoint kinase Rad3): rad3delta (deletion, Flow cytometry data) PMID:18093330
